Organism: Homo sapiens
Source: Enrichr library lncHUB lncRNA Co-Expression
Set type: genes whose expression correlates most with the named gene across public RNA-seq samples
Resource: https://amp.pharm.mssm.edu/lnchub/

Genes (100):
ACBD3 ACKR2 ADAM15 ADIPOR1 ALDH3B2 ARF1 ARSH BCL10 BPNT1 BROX CAPZA1 CASP4 CASP8 CATSPERB CLOCK CNIH4 CNOT11 CXCL17 DCAF12 DCST1 DNAAF5 DPAGT1 DPP3 DTX2 EFNA4
ELF3 EME1 ERO1A ESRP1 FLAD1 FUT2 GALNT3 GFUS GOLPH3L GORASP2 INTS5 IQANK1 ISG20L2 KCNK1 KDELR3 KDF1 KPNA7 KRTCAP3 LRRC59 LTAP1 MAL2 MROH6 MUC1 MYCBP MYD88
NOA1 ORMDL2 OSTC OTUB2 OVOL2 PEX13 PIAS3 PLEKHS1 PLPP2 PPAT PYCR1 QSOX1 RAB25 RABIF RHBDL2 RNPEP SACK1E SDR16C5 SEC24D SGPP2 SLC35A2 SLC35D4 SLC39A11 SLC50A1 SLC52A2
SLC6A14 SMIM22 SMPDL3B SPINT1 SRD5A3 SRP72 SSR2 TAF5L TAGLN2 TBL2 TC2N TJP3 TLCD1 TMC5 TMEM165 TMEM62 TMEM92 TMPRSS13 TMPRSS4 TPM3 TSPAN15 TTC9 UNC93B1 WDR45B ZDHHC16

Gene list: SRD5A3-AS1
